tick-borne encephalitis
Rattus norvegicus, Alliance of Genome Resources disease annotations

A viral infectious disease that results in inflammation located in brain, has material basis in Tick-borne encephalitis virus (Orthoflavivirus encephalitidis), which is transmitted by Ixodes ticks. The infection has symptom drowsiness, has symptom confusion, has symptom sensory disturbances, and has symptom paralysis.

Identifier: DOID:0050175
Synonyms: Central European encephalitis; European Tick Borne Encephalitis; Far Eastern Russian Encephalitis; Far Eastern TBE; Louping Ill Encephalitis; Russian Spring Summer Encephalitis
Parent terms: is a Tick-Borne Diseases; is a Flavivirus Infections; is a Arbovirus Encephalitis
Evidence codes: IEA electronic annotation

Associated genes (2):
- Cd40 (CD40 molecule): marker via orthology, IEA based on CD40 (Hsa)
- Cd40lg (CD40 ligand): marker via orthology, IEA based on CD40LG (Hsa)
